Structure: adult olfactory receptor neuron Or9a
Species: Drosophila melanogaster
Database: Alliance of Genome Resources curated wild-type expression
Description: Adult olfactory receptor neuron (ORN) that expresses Or98a (Benton et al., 2025). Its dendrite transduces signals from antennal basiconic sensillum ab8 and it responds to esters, alcohols and ketones (Benton et al., 2025). Its axon innervates antennal lobe glomerulus VM3, bilaterally (Benton et al., 2025). It develops from an Nba precursor (Benton et al., 2025). There are approximately 20 of these cells on each side (Benton et al., 2025).
Identifier: FBbt:00067009
Synonyms: adult ORN Or9a; odorant receptor neuron Or9a; ORN (Or9a); ORN ab8B; ORN pb9A; ORN_VM3
Parent terms: is a antennal olfactory receptor neuron of basiconic sensillum; is a bilateral antennal lobe receptor neuron

Genes expressed here (1):
- Or9a (Odorant receptor 9a): (adult stage, in situ reporter); (adult stage, in situ reporter) PMID:16139208; 1 more
